Organism: Homo sapiens
Source: miEAA, GO Annotations indirect mature

microRNAs (25):
hsa-miR-192-5p, hsa-miR-526b-5p, hsa-miR-484, hsa-miR-127-5p, hsa-miR-578, hsa-miR-132-3p, hsa-miR-6828-5p, hsa-miR-7160-3p, hsa-miR-4762-3p, hsa-miR-487a-3p, hsa-miR-4786-3p, hsa-miR-6079, hsa-miR-6858-3p, hsa-miR-671-5p, hsa-miR-215-5p, hsa-miR-4303, hsa-miR-4329, hsa-miR-5186, hsa-miR-4635, hsa-miR-1279, hsa-miR-541-5p, hsa-miR-6761-5p, hsa-miR-4251, hsa-miR-7843-3p, hsa-miR-154-3p

microRNA set: protein localization to membrane raft (GO:1903044)
